Module: TBA (M72.2)
Species: Homo sapiens
Database: Blood transcription modules (Li and others, 2014)

Genes (12):
- LBR (lamin B receptor)
- G3BP2 (G3BP stress granule assembly factor 2)
- FMR1 (fragile X messenger ribonucleoprotein 1)
- SP3 (Sp3 transcription factor)
- SACM1L (SAC1 like phosphatidylinositide phosphatase)
- STAG2 (STAG2 cohesin complex component)
- ARID4B (AT-rich interaction domain 4B)
- RNF111 (ring finger protein 111)
- ZDHHC17 (zDHHC palmitoyltransferase 17)
- PPP1R12A (protein phosphatase 1 regulatory subunit 12A)
- PLEKHF2 (pleckstrin homology and FYVE domain containing 2)
- ERBIN (erbb2 interacting protein)
